Organism: Homo sapiens
Source: PathWhiz, Enrichment Map gene sets

Genes (17):
- HAL (histidine ammonia-lyase)
- ALDH3A1 (aldehyde dehydrogenase 3 family member A1)
- UROC1 (urocanate hydratase 1)
- CNDP2 (carnosine dipeptidase 2)
- PRMT3 (protein arginine methyltransferase 3)
- HARS1 (histidyl-tRNA synthetase 1)
- CNDP1 (carnosine dipeptidase 1)
- HARS2 (histidyl-tRNA synthetase 2, mitochondrial)
- HNMT (histamine N-methyltransferase)
- ALDH2 (aldehyde dehydrogenase 2 family member)
- CARNMT1 (carnosine N-methyltransferase 1)
- CARNS1 (carnosine synthase 1)
- AMDHD1 (amidohydrolase domain containing 1)
- MAOA (monoamine oxidase A)
- FTCD (formimidoyltransferase cyclodeaminase)
- AOC1 (amine oxidase copper containing 1)
- HDC (histidine decarboxylase)

Pathway: Histidinemia
Identifier: PW000113
